Gene set: TSPAN10
Species: Homo sapiens
Database: Harmonizome dataset Pathway Commons Protein-Protein Interactions
Description: tetraspanin 10.  (NCBI Entrez Gene Database, 83882)
Link: http://www.ncbi.nlm.nih.gov/gene/83882
Set type: interacting protein
Association: protein-protein associations from low-throughput or high-throughput protein-protein interaction data
Measurement: association by data aggregation

Genes (48):
TP53BP1, HNRNPUL1, SMG5, UBC, YWHAZ, USP28, CCT8, TDRD12, GRB2, SKP1, BAG6, FBXW8, TP53, CCT2, CCT5, RABGAP1, TUBB, PYCR3, RBX1, TCP1, CDKN2A, OLA1, TSPYL4, CCT7, TRAF1,
MDM2, YWHAG, PLOD3, SMG7, RPL5, BAG2, CCT6A, UBA52, NEDD8, CCT4, CUL7, USP7, COPS4, YWHAQ, CUL9, PPM1G, EEF2, CCDC8, CCT3, COLGALT1, TUBB2A, NUDT16L1, TUBB3
